# lipid homeostasis

Organism: Xenopus tropicalis
Source: Gene Ontology annotations
Aspect: biological process
Evidence codes: IBA biological aspect of ancestor; ISS sequence or structural similarity

Any process involved in the maintenance of an internal steady state of lipid within an organism or cell.

Genes annotated directly (1):
- fitm2 (fat storage-inducing transmembrane protein 2): acts upstream of or within, ISS

Genes annotated directly: involved in, IBA (15):
abhd4, abhd5, abhd8, adck1, cln8, LOC101735206, pnpla1, pnpla2, pnpla3, pnpla4, tlcd3a, tlcd3b, tlcd4, tlcd4.2, tm6sf2

Further genes annotated to more specific terms (45):
- ephx2 (epoxide hydrolase 2, cytoplasmic)
- LOC100487482 (pancreatic triacylglycerol lipase)
- tmem97 (transmembrane protein 97)
- cyp7b1 (cytochrome P450 family 7 subfamily B member 1)
- LOC100489174 (pancreatic lipase-related protein 2)
- tlcd2 (TLC domain containing 2)
- LOC100486017 (pancreatic triacylglycerol lipase)
- pnliprp3 (pancreatic lipase-related protein 3)
- abcg8 (ATP binding cassette subfamily G member 8)
- abcg4 (ATP binding cassette subfamily G member 4)
- apoa5 (apolipoprotein A5)
- LOC100488279 (pancreatic triacylglycerol lipase)
- angptl4 (angiopoietin like 4)
- lpl (lipoprotein lipase)
- soat1 (sterol O-acyltransferase 1)
- ormdl1 (ORMDL sphingolipid biosynthesis regulator 1)
- apoe (apolipoprotein E)
- pnlip (pancreatic lipase)
- abcg1 (ATP binding cassette subfamily G member 1)
- LOC100486161 (pancreatic triacylglycerol lipase)
- ldah (lipid droplet associated hydrolase)
- nr1h2 (nuclear receptor subfamily 1 group H member 2)
- LOC394967 (pancreatic lipase)
- apoa1 (apolipoprotein A-I)
- mttp (microsomal triglyceride transfer protein, gene 1)
- angptl8 (angiopoietin like 8)
- pnliprp1 (pancreatic lipase-related protein 1)
- lipc (lipase C, hepatic type)
- nr1h5 (nuclear receptor subfamily 1, group H, member 5)
- cyp7a1 (cytochrome P450 family 7 subfamily A member 1)
- cyp39a1 (cytochrome P450 family 39 subfamily A member 1)
- lipg (lipase, endothelial)
- apob (apolipoprotein B)
- ormdl2 (ORMDL sphingolipid biosynthesis regulator 2)
- abcg5 (ATP binding cassette subfamily G member 5)
- angptl3 (angiopoietin like 3)
- nr1h4 (nuclear receptor subfamily 1 group H member 4)
- lamtor1 (late endosomal/lysosomal adaptor, MAPK and MTOR activator 1)
- apoa4 (apolipoprotein A4)
- pnliprp2 (pancreatic lipase-related protein 2)
- npc1l1 (NPC1 like 1)
- ldlr (low density lipoprotein receptor)
- pla2g12b (phospholipase A2 group XIIB)
- npc1 (NPC intracellular cholesterol transporter 1)
- cetp (cholesteryl ester transfer protein)

Identifier: GO:0055088
Parent terms: is a chemical homeostasis
Child terms with annotated genes: acylglycerol homeostasis (11); phospholipid homeostasis (3); sterol homeostasis (36); intracellular sphingolipid homeostasis (2)
